Relations of Homo sapiens HDAC11 in MSigDB transcription factor motif sets, through Pathway Commons

HDAC11 has its expression controlled by ESRRA; MAZ; MYOD1; PITX2; REPIN1.